microRNA set: negative regulation of synaptic vesicle clustering (GO:2000808)
Species: Homo sapiens
Database: miEAA, GO Annotations indirect mature

microRNAs (123):
hsa-miR-103a-3p hsa-miR-105-5p hsa-miR-106a-3p hsa-miR-106a-5p hsa-miR-106b-3p hsa-miR-106b-5p hsa-miR-107 hsa-miR-10a-5p hsa-miR-10b-5p hsa-miR-1250-3p hsa-miR-128-3p hsa-miR-1287-5p hsa-miR-130a-3p hsa-miR-130a-5p hsa-miR-130b-3p hsa-miR-141-3p hsa-miR-142-5p hsa-miR-144-3p hsa-miR-152-3p hsa-miR-153-3p hsa-miR-155-3p hsa-miR-155-5p hsa-miR-17-3p hsa-miR-17-5p hsa-miR-181a-5p
hsa-miR-181b-5p hsa-miR-181c-5p hsa-miR-182-5p hsa-miR-18a-5p hsa-miR-190b-5p hsa-miR-193a-3p hsa-miR-193b-3p hsa-miR-19a-3p hsa-miR-19b-3p hsa-miR-200a-3p hsa-miR-200a-5p hsa-miR-200c-3p hsa-miR-200c-5p hsa-miR-205-5p hsa-miR-20a-3p hsa-miR-20a-5p hsa-miR-20b-5p hsa-miR-21-3p hsa-miR-21-5p hsa-miR-214-3p hsa-miR-216a-5p hsa-miR-216b-3p hsa-miR-217-5p hsa-miR-22-3p hsa-miR-221-3p
hsa-miR-222-3p hsa-miR-23a-3p hsa-miR-23b-3p hsa-miR-25-3p hsa-miR-26a-1-3p hsa-miR-26a-2-3p hsa-miR-26a-5p hsa-miR-26b-5p hsa-miR-29a-3p hsa-miR-29a-5p hsa-miR-29b-3p hsa-miR-29c-3p hsa-miR-301a-3p hsa-miR-301a-5p hsa-miR-301b-3p hsa-miR-302a-3p hsa-miR-3144-3p hsa-miR-32-5p hsa-miR-3201 hsa-miR-320a-3p hsa-miR-34a-3p hsa-miR-3652 hsa-miR-3658 hsa-miR-3671 hsa-miR-370-5p
hsa-miR-376a-5p hsa-miR-377-3p hsa-miR-382-5p hsa-miR-425-5p hsa-miR-4272 hsa-miR-429 hsa-miR-4328 hsa-miR-4430 hsa-miR-4505 hsa-miR-4653-3p hsa-miR-4791 hsa-miR-486-5p hsa-miR-492 hsa-miR-494-3p hsa-miR-494-5p hsa-miR-518c-3p hsa-miR-519a-3p hsa-miR-519c-3p hsa-miR-519d-3p hsa-miR-520d-5p hsa-miR-524-5p hsa-miR-543 hsa-miR-548ac hsa-miR-548as-3p hsa-miR-548av-3p
hsa-miR-548bb-3p hsa-miR-548d-3p hsa-miR-548h-3p hsa-miR-548z hsa-miR-5787 hsa-miR-603 hsa-miR-607 hsa-miR-6074 hsa-miR-638 hsa-miR-6512-5p hsa-miR-652-5p hsa-miR-6826-5p hsa-miR-6842-3p hsa-miR-718 hsa-miR-744-3p hsa-miR-7853-5p hsa-miR-7856-5p hsa-miR-8485 hsa-miR-889-5p hsa-miR-92a-1-5p hsa-miR-92a-3p hsa-miR-92b-3p hsa-miR-93-5p
